Aplasia/Hypoplasia of the cerebellum
Homo sapiens, Enrichr library DisGeNET

Set type: genes associated with a disease
Resource: https://www.disgenet.org

Genes (66):
- AP1S2 (adaptor related protein complex 1 subunit sigma 2)
- ARID1A (AT-rich interaction domain 1A)
- ARID1B (AT-rich interaction domain 1B)
- ARID2 (AT-rich interaction domain 2)
- CC2D2A (coiled-coil and C2 domain containing 2A)
- CCDC22 (CCC complex scaffolding subunit CCDC22)
- CDH23 (cadherin related 23)
- CDKL5 (cyclin dependent kinase like 5)
- CIB2 (calcium and integrin binding family member 2)
- DHCR7 (7-dehydrocholesterol reductase)
- ERCC1 (ERCC excision repair 1, endonuclease non-catalytic subunit)
- ERCC2 (ERCC excision repair 2, TFIIH core complex helicase subunit)
- ERCC5 (ERCC excision repair 5, endonuclease)
- ERCC6 (ERCC excision repair 6, chromatin remodeling factor)
- FGFR3 (fibroblast growth factor receptor 3)
- FOXG1 (forkhead box G1)
- GABBR2 (gamma-aminobutyric acid type B receptor subunit 2)
- GJA1 (gap junction protein alpha 1)
- HERC2 (HECT and RLD domain containing E3 ubiquitin protein ligase 2)
- HRAS (HRas proto-oncogene, GTPase)
- HSD17B4 (hydroxysteroid 17-beta dehydrogenase 4)
- INPP5E (inositol polyphosphate-5-phosphatase E)
- KRAS (KRas proto-oncogene, GTPase)
- L2HGDH (L-2-hydroxyglutarate dehydrogenase)
- MECP2 (methyl-CpG binding protein 2)
- MT-CO1 (mitochondrially encoded cytochrome c oxidase I)
- MT-CO2 (mitochondrially encoded cytochrome c oxidase II)
- MT-CO3 (mitochondrially encoded cytochrome c oxidase III)
- MT-ND1 (mitochondrially encoded NADH dehydrogenase 1)
- MT-ND4 (mitochondrially encoded NADH dehydrogenase 4)
- MT-ND5 (mitochondrially encoded NADH dehydrogenase 5)
- MT-ND6 (mitochondrially encoded NADH dehydrogenase 6)
- MT-TE (mitochondrially encoded tRNA glutamic acid)
- MT-TF (mitochondrially encoded tRNA phenylalanine)
- MT-TH (mitochondrially encoded tRNA histidine)
- MT-TK (mitochondrially encoded tRNA lysine)
- MT-TL1 (mitochondrially encoded tRNA leucine 1 (UUA/G))
- MT-TQ (mitochondrially encoded tRNA glutamine)
- MT-TS1 (mitochondrially encoded tRNA serine 1 (UCN))
- MT-TS2 (mitochondrially encoded tRNA serine 2 (AGU/C))
- MT-TW (mitochondrially encoded tRNA tryptophan)
- MYO7A (myosin VIIA)
- NRAS (NRAS proto-oncogene, GTPase)
- NTNG1 (netrin G1)
- OTX2 (orthodenticle homeobox 2)
- PCDH15 (protocadherin related 15)
- PIK3CA (phosphatidylinositol-4,5-bisphosphate 3-kinase catalytic subunit alpha)
- PLK4 (polo like kinase 4)
- PRRX1 (paired related homeobox 1)
- RPGRIP1L (RPGRIP1 like)
- SAMD9L (sterile alpha motif domain containing 9 like)
- SLC9A6 (solute carrier family 9 member A6)
- SMARCA4 (SWI/SNF related BAF chromatin remodeling complex subunit ATPase 4)
- SMARCB1 (SWI/SNF related BAF chromatin remodeling complex subunit B1)
- SMARCE1 (SWI/SNF related BAF chromatin remodeling complex subunit E1)
- SOX11 (SRY-box transcription factor 11)
- STXBP1 (syntaxin binding protein 1)
- TMEM67 (transmembrane protein 67)
- TUBGCP4 (tubulin gamma complex component 4)
- TUBGCP6 (tubulin gamma complex component 6)
- USH1C (USH1 protein network component harmonin)
- USH1G (USH1 protein network component sans)
- VHL (von Hippel-Lindau tumor suppressor)
- WASHC5 (WASH complex subunit 5)
- WDR73 (WD repeat domain 73)
- ZNF592 (zinc finger protein 592)
